Disease: Panic Attacks
Species: Homo sapiens
Database: DisGeNET, all sources
UMLS: C0086769
Class: Mental or Behavioral Dysfunction

Score 0.3 or more (5):
- ADORA2A (adenosine A2a receptor)
- ADRA2A (adrenoceptor alpha 2A)
- CCKBR (cholecystokinin B receptor)
- COMT (catechol-O-methyltransferase)
- INS (insulin)

Score 0.1 to 0.3 (32):
DLST, DRD2, TOR1A, FH, MAX, MDH2, PRKN, PODXL, RET, SDHA, SDHB, SDHC, SDHD, SNCA, TP53, UCHL1, VHL, SLC25A11, SGCE, DNAJC6, PARK7, KIF1B, SPART, CIZ1, HTRA2,
VPS13C, SDHAF2, TMEM127, PINK1, KCTD17, LRRK2, SLC25A42

Score below 0.1, mostly text-mined (22):
CCK, PTK7, HTR1A, KRT7, MAOA, TAL1, SCLY, AGT, DST, CYP2D6, DBI, ACE, GLO1, HCRTR1, IGFBP2, LEP, SLC6A1, SLC6A4, SNAP25, DUSP26, TPH2, COPD
